# SCH-202676

Organism: Homo sapiens
Source: Probes & Drugs

Targets (18):
- ALDH1A1 (aldehyde dehydrogenase 1 family member A1): biochemical pActivity 5.85
- APOBEC3G (apolipoprotein B mRNA editing enzyme catalytic subunit 3G): biochemical pActivity 4.8
- BLM (BLM RecQ like helicase): biochemical pActivity 7.6
- FFP: biochemical pActivity 6.08
- FSCN1 (fascin actin-bundling protein 1): biochemical pActivity 6.3
- G6PD (glucose-6-phosphate dehydrogenase): biochemical pActivity 5.0
- GMNN (geminin DNA replication inhibitor): biochemical pActivity 4.95
- KDM4E (lysine demethylase 4E): biochemical pActivity 5.5
- LMNA (lamin A/C): biochemical pActivity 4.72
- MAPT (microtubule associated protein tau): biochemical pActivity 4.55
- MTOR (mechanistic target of rapamycin kinase): cellular pActivity 4.58
- NFO: biochemical pActivity 5.85
- NPSR1 (neuropeptide S receptor 1): biochemical pActivity 5.3
- PMP22 (peripheral myelin protein 22): biochemical pActivity 4.12
- POLB (DNA polymerase beta): biochemical pActivity 4.45
- REP: biochemical pActivity 6.01
- SMN1 (survival of motor neuron 1, telomeric): biochemical pActivity 4.85
- TGR: biochemical pActivity 5.95
